Organism: Caenorhabditis elegans
Source: Alliance of Genome Resources curated wild-type expression

Genes expressed here (4):
- lin-12 (lin-12/Notch intracellular domain): (Nematoda Life Stage, expression assay) PMID:35966394
- lin-39 (Homeobox protein lin-39): (Nematoda Life Stage, in situ reporter) PMID:17466968
- lag-1 (Suppressor of hairless protein homolog): (Nematoda Life Stage, expression assay) PMID:32839181
- nlp-26 (Neuropeptide-Like Protein): (L2 larva Ce, in situ reporter) PMID:32439759; (L3 larva Ce, in situ reporter) PMID:32439759

Further genes annotated to more specific terms (61):
acds-10, alg-1, alx-1, apr-1, atg-4.1, bar-1, ceh-20, chw-1, cki-1, cki-2, dab-1, daf-12, ddb-1, dpl-1, dpy-22, ect-2, egl-18, eor-1, eor-2, eps-8, evl-20, gon-14, lag-2, let-23, let-418,
let-502, let-60, let-765, lin-14, lin-17, lin-25, lin-31, lin-35, lin-36, lin-53, lip-1, mir-84, nhr-25, osm-11, plx-1, pry-1, puf-8, ref-2, sel-1, sel-2, sel-8, sem-4, sem-5, set-1, set-16,
set-2, smo-1, smp-1, sop-3, sur-2, sur-5, trr-1, unc-62, vav-1, vrk-1, wdr-5.1

Structure: P4.p
descendent cell of post-embryonic blast cell P4, posterior.
Identifier: WBbt:0006892
Parent terms: is a post-embryonic cell
Child terms with annotated genes: P4.p male (3); P4.p hermaphrodite (62)
